microRNA family: miR-2a-3p/2b-3p/2c-3p/5-3p/6-3p/11-3p/13a-3p/13b-3p/308-3p
Species: Drosophila melanogaster
Database: TargetScan Fly 7.2
Method: predicted from conserved seed matches in 3' UTRs; 8mer sites are usually the strongest, then 7mer-m8 and 7mer-A1

Predicted targets whose best site is 7mer-a1 (340):
CG9590, Imp, Jhbp3, PIG-K, CG3764, Rab5, CG12773, imd, Myt1, CG15412, CG5162, rpr, mst, Mur2B, CG32262, pros, Had1, CG13670, CG17068, E(spl)mgamma-HLH, DCP2, Cdk4, Sema2b, FMRFaR, CG13712,
CG15465, rdo, RhoGAP92B, Exn, CG8389, Lsd-2, E(spl)m4-BFM, Lk6, inaF-B, CG17378, CG7739, inaF-A, mtt, Drice, CG9760, pgc, nerfin-1, beta4GalNAcTA, Pits, CG10803, corto, cindr, CG4374, FucTB, pdm3,
Sos, RhoGAP18B, CG30158, Tollo, Ten-m, RpS26, mol, Ets21C, CG33199, CG13026, Lgr1, CG45087, CG10019, E(spl)m6-BFM, Larp4B, CG6923, CG42269, nAChRbeta2, Cpr49Ae, CG2991, CG31689, tai, MFS10, TM4SF, bon,
PVRAP, nullo, CG8093, CG42354, lili, Mctp, SIFaR, alpha-Man-IIa, loj, salm, CG4596, Vajk2, oxt, Tnpo, Swt1, CG6067, Slob, CG43066, laza, brk, E(spl)malpha-BFM, CG42353, kay, CG43759, bun,
CG13227, Atet, peg, Best2, CG3376, cu, bap, CG15717, Hey, abo, RSG7, skl, Hydr1, side-III, sona, CG14229, GAA1, Lgr3, GlyT, CCDC53, CG4822, CG9636, Reck, CG13287, Tmep,
ITP, CG12769, CG43322, Pvf1, Cyp49a1, CG31342, Lztr1, Tsf3, CG8034, gce, CG10570, CG14657, be, muskelin, ttv, CG43341, CG15528, Lrt, Cpr100A, Gnptab, CG9886, lbk, tio, CG11035, Pink1,
CG31635, OtopLc, srl, Ugt36D1, Fie, Mmp2, Syt14, rut, Tace, CG11593, CG2852, tra2, ssp6, CG13748, CG5973, Myc, Trpml, CG10479, fend, NijA, Dscam3, exex, Ugt301D1, CG33080, wge,
Timp, CG1998, Kpc1, prd1, C15, CG9759, CG11529, shf, cue, CG42638, CG42541, CG32052, rdgB, CG15255, Prosap, Vajk1, CG17734, Svil, Fer2LCH, Octbeta3R, Prestin, PGRP-LC, CG14042, crq, AcCoAS,
CG45078, pHCl-1, aop, CG16953, nej, p130CAS, CG9107, CG15118, CG13043, CG1504, CG11044, CG3402, norpA, sha, MED26, B4, Rift, CG42322, CG8180, CG6836, Doc3, Sfp38D, CG4238, plum, Hr38,
CG45002, Pgant3, CG9826, scrt, CG16779, Pex7, CG12869, Vha16-1, eag, CG31998, CG6142, 18w, Cpr76Bd, CG6847, SP555, bond, CG7565, Patr-1, ldd, Cow, rho, Ser, Kah, mahe, Rm62,
Cad86C, E(spl)m2-BFM, Oatp30B, CG8915, chrb, Gos28, CG15160, Pcf11, Ubc2, Tmf, Ac13E, Sox21a, CG4404, Picot, CG32206, CG14969, CG17104, Epac, Snx27, SoxN, CG42663, Teh2, Tmem63, CG30458, cnc,
slif, CG7058, gem, Cyp6u1, CG10866, Ac3, CG13893, aqz, Nep4, heca, CG31183, CG9815, Cda5, conv, CG42675, CG7888, CG31886, Dhdds, CG13760, ems, CG3598, Tob, run, opm, CG33635,
smog, fau, mbl, lab, CG43861, NK7.1, Sema1b, CG2121, Gk2, Obp56d, CG9701, Csgalnact, Tbh, Orai, inaF-C, CG7149, GATAd, CG31637, Paip2, CG12159, L, fj, CG42327, mnb, CG13252,
CG33144, Syt12, kek1, CG13579, Paip1, en, Sin3A, jeb, E(spl)m5-HLH, Ppa, CG42788, CG12206, rdgA, CG42365, CG10011

Predicted targets whose best site is 7mer-m8 (113):
psh slim CG17190 MESK2 luna ex CG32085 trn E23 Ppt2 ClpX Evi5 fng sr LpR2 milt CG14182 CG33298 NaCP60E Msr-110 Ca-alpha1T nab Dis3l2 Socs16D CG43373
CG2186 CG44422 Dop1R1 CREG CG46314 Teh1 mura prage svr side-VII CG13465 CG6959 emc CG9338 HemK1 ogre Galphaf CG16904 PIG-Wb Elba2 CG17839 CG12054 CanB2 Rbp6 Hk
BobA CG45263 Cpr49Ah scyl snu CG43732 CG8248 CG9864 OtopLa CG14606 CG14459 Asator CG5608 GatC slpr Achl Klp98A CG4462 Ptpmeg2 Sik3 IntS6 Dok CG31871 CG32152 SKIP
pnr Ih CG9932 scny Eip93F Mgat4a CG3534 REPTOR cas upd2 CG7720 CG2017 Dr dpn Fs(2)Ket l(3)neo38 Dad pHCl-2 CG15044 DCTN1-p150 Fic CG6805 anchor Mnn1 ana
Ptp4E Tsp97E CG4607 TyrR CG32091 CG46307 CNBP GIIIspla2 Mco1 CG4080 Eip63E Lkr CG13437

Predicted targets whose best site is 8mer (94):
- CG46321 (uncharacterized protein)
- robo1 (roundabout 1)
- CG15673 (uncharacterized protein)
- Dlg5 (Discs large 5)
- E(spl)m7-HLH (Enhancer of split m7, helix-loop-helix)
- Cht7 (Chitinase 7)
- Cpr66Cb (Cuticular protein 66Cb)
- Tab2 (TAK1-associated binding protein 2)
- nub (nubbin)
- tsl (torso-like)
- ss (spineless)
- CG4269 (uncharacterized protein)
- CG42366 (uncharacterized protein)
- hbs (hibris)
- disp (dispatched)
- elav (embryonic lethal abnormal vision)
- Npc2d (Niemann-Pick type C-2d)
- Adar (Adenosine deaminase acting on RNA)
- CG16721 (uncharacterized protein)
- CG34384 (uncharacterized protein)
- CG5835 (uncharacterized protein)
- CG12213 (uncharacterized protein)
- CG15456 (uncharacterized protein)
- CG33543 (uncharacterized protein)
- cpx (complexin)
- CG5466 (uncharacterized protein)
- 5-HT7 (5-hydroxytryptamine (serotonin) receptor 7)
- chinmo (Chronologically inappropriate morphogenesis)
- CG4025 (uncharacterized protein)
- Mical (Molecule interacting with CasL)
- CG2865 (uncharacterized protein)
- bwa (brain washing)
- MESR3 (Misexpression suppressor of ras 3)
- CG15385 (uncharacterized protein)
- E(spl)mdelta-HLH (Enhancer of split mdelta, helix-loop-helix)
- Grd (Glycine receptor)
- GLaz (Glial Lazarillo)
- CG8925 (uncharacterized protein)
- Ptp10D (Protein tyrosine phosphatase 10D)
- Nhe2 (Na[+]/H[+] hydrogen exchanger 2)
- sdk (sidekick)
- jim (jim)
- atos (atossa)
- E(spl)m3-HLH (Enhancer of split m3, helix-loop-helix)
- CG6865 (uncharacterized protein)
- Ets65A (Ets at 65A)
- mei-P26 (meiotic P26)
- NKAIN (Na,K-ATPase Interacting)
- PK2-R2 (Pyrokinin 2 receptor 2)
- Dark (Death-associated APAF1-related killer)
- CG10345 (uncharacterized protein)
- ps (pasilla)
- Mgat3 (beta-1,4-mannosyl-glycoprotein 4-beta-N-acetylglucosaminyltransferase)
- CG8249 (uncharacterized protein)
- tll (tailless)
- cbt (cabut)
- gd (gastrulation-defective)
- upd3 (unpaired 3)
- CG7365 (uncharacterized protein)
- SLC5A11 (Sodium/solute co-transporter-like 5A11)
- CAHbeta (Carbonic anhydrase beta)
- CG13766 (uncharacterized protein)
- CG42700 (uncharacterized protein)
- CG15312 (uncharacterized protein)
- ara (araucan)
- CG13055 (uncharacterized protein)
- CG15249 (uncharacterized protein)
- FucTA (alpha1,3-fucosyltransferase A)
- comm2 (comm2)
- mamo (maternal gene required for meiosis)
- fz4 (frizzled 4)
- noc (no ocelli)
- CG4911 (uncharacterized protein)
- CG10713 (uncharacterized protein)
- CG10222 (uncharacterized protein)
- E(bx) (Enhancer of bithorax)
- Dhc1 (Dynein heavy chain 1)
- Ire1 (Inositol-requiring enzyme-1)
- E(spl)m8-HLH (Enhancer of split m8, helix-loop-helix)
- hep (hemipterous)
- CG32512 (uncharacterized protein)
- step (steppke)
- fmt (fiery mountain)
- mEFG1 (mitochondrial translation elongation factor G 1)
- CG13024 (uncharacterized protein)
- CG10005 (uncharacterized protein)
- CG12128 (uncharacterized protein)
- CG5087 (uncharacterized protein)
- CG32121 (uncharacterized protein)
- upd1 (unpaired 1)
- Egfr (Epidermal growth factor receptor)
- Tsp26A (Tetraspanin 26A)
- pan (pangolin)
- caup (caupolican)
